Organism: Mus musculus
Source: Mouse Genome Informatics, Mammalian Phenotype annotations of single-gene genotypes

Genes whose perturbation gives this phenotype (11):
- Thrb (thyroid hormone receptor beta): Thrb<tm3Few>/Thrb<tm3Few> PMID:12925699; Thrb<tm4Few>/Thrb<tm4Few> PMID:12925699; Thrb<tm1Df>/Thrb<tm1Df> PMID:19244534
- Tnfrsf11b (tumor necrosis factor receptor superfamily, member 11b (osteoprotegerin)): Tnfrsf11b<tm1Khs>/Tnfrsf11b<tm1Khs> PMID:16467704
- Ntrk2 (neurotrophic tyrosine kinase, receptor, type 2): Ntrk2<tm1Bbd>/Ntrk2<tm1Kln> PMID:12925599
- Tshr (thyroid stimulating hormone receptor): Tshr<hyt>/Tshr<hyt> PMID:10575115
- Cib2 (calcium and integrin binding family member 2): Cib2<em1Xuzg>/Cib2<em1Xuzg> PMID:29255404
- Atp2b2 (ATPase, Ca++ transporting, plasma membrane 2): Atp2b2<dfw>/Atp2b2<+> PMID:11124466
- Gabrb3 (GABRB3, gamma-aminobutyric acid type A receptor subunit beta 3): Gabrb3<tm1Geh>/Gabrb3<tm1Geh> PMID:17021187
- Kcnma1 (potassium large conductance calcium-activated channel, subfamily M, alpha member 1): Kcnma1<tm1Ruth>/Kcnma1<tm1Ruth> PMID:16763026
- Baiap2l2 (BAI1-associated protein 2-like 2): Baiap2l2<tm1b(EUCOMM)Hmgu>/Baiap2l2<tm1b(EUCOMM)Hmgu> PMID:33151556
- Lrig1 (leucine-rich repeats and immunoglobulin-like domains 1): Lrig1<Gt(GST4169C6)Lex>/Lrig1<Gt(GST4169C6)Lex> PMID:24086156
- Osbpl2 (oxysterol binding protein-like 2): Osbpl2<em1Cya>/Osbpl2<em1Cya> PMID:35041619

Phenotype: increased or absent distortion product otoacoustic emission threshold
elevation in the sound pressure required to evoke distortion product emission signal reliably above the noise noise level or failure to evoke a response at the highest sound pressue tested
Identifier: MP:0014406
Synonyms: elvated or absent DPOAE threshold
Parent terms: is a abnormal distortion product otoacoustic emission threshold
